Set: PMC2754444__F5
Species: Homo sapiens
Database: Harmonizome dataset PFOCR Pathway Figure Associations 2024
Description: T-Cell Activation Pathways Generated by HIV-Modulated Proteins (Pathway Figure Optical Character Recognition, )
Study: PMC2754444
Link: https://pfocr.wikipathways.org/figures/PMC2754444__F5.html
Set type: pathway
Association: protein-pathway associations extracted from figures in published literature
Measurement: association by literature curation

Genes (10):
- ZAP70 (zeta chain of T cell receptor associated protein kinase 70)
- SHC1 (SHC adaptor protein 1)
- CBL (Cbl proto-oncogene)
- SRC (SRC proto-oncogene, non-receptor tyrosine kinase)
- IL2 (interleukin 2)
- GRB2 (growth factor receptor bound protein 2)
- CD3D (CD3 delta subunit of T-cell receptor complex)
- CRKL (CRK like proto-oncogene, adaptor protein)
- NR0B2 (nuclear receptor subfamily 0 group B member 2)
- WAS (WASP actin nucleation promoting factor)
